SATB2 (SATB homeobox 2)
Homo sapiens, ChEA3 tissue library, cervix

Content: genes co-expressed with the factor in samples of this tissue

Co-expressed genes (300):
AC068279.3, THBS3, RP11-274B21.2, HMBOX1, CCDC148, RP11-384K6.6, PLGLB1, SCG3, FBXW8, GPR162, RP11-834C11.7, AC006116.20, RP11-949J7.8, HNRNPCP7, PLN, APOA1, NBPF12, SPDYE6, INCA1, BPIFB9P, IGFL4, KDM4A, FAR2P2, CYP4A11, AC007326.1,
CCDC183, FAM168A, SPDYE1, IGSF5, KCNIP2, TRIM17, RP5-1063M23.3, NBPF3, TFAP2E, NPPA, AGAP4, FAM184A, PPP2R2B, ZNF571, NBPF1, CECR7, ADGRD1, PDPK1, DNM1P51, RBFA, HCG9P5, RP11-353N4.5, SMAD1, RP11-419C5.2, GJA9,
POLR1HASP, RP11-477J21.2, PCGF3, FAM231D, XX-CR54.1, RP11-504P24.3, RP11-496H1.1, BICD1, RP11-157L3.6, DLG4, CACNA1G, DMBT1, PCBP3, P2RY8, ZNF337, RP1-152L7.5, HEATR4, MUC12, UBXN8, MMRN2, PTPRQ, SETMAR, RP5-1021I20.4, NUDT3, LRRC37A15P,
GOLGA2P11, BCRP2, ZNF101P2, ZNF629, PHF24, ALG1L2, RPL23AP1, HLA-L, RP1-228P16.7, NUTM2B, CDIPTOSP, GSTM2, ERMAP, RP5-1173I20.1, RP4-631H13.6, TUNAR, HLA-J, SPDYE2, AGAP5, RP11-145E5.5, CAPS2, KLRA1P, GASK1A, RP11-98J23.2, SYNPR,
ST13P10, RP11-894J14.5, DFFBP1, RP1-283E3.4, MAPK8IP1, EPHA5, ENPP7P4, PDXDC1, LRRC37BP1, SPDYE5, HEMK2, ZNF550, BP-2189O9.2, CGNL1, CARINH, RP11-346J10.2, NBPF5P, FAM135B, EIF4ENIF1, NKAPP1, ANKRD18CP, CSNK1G1, KCTD21, UPP2, SAPCD1,
TTC23, CCL27, GFOD3P, RP11-1277A3.2, ENO4, ACAA1, SLC35F4, MTCO1P46, RP11-726G1.1, C1QTNF9, AC097374.2, R3HDM2, TMEM178A, FUT4, LIMD1, RP11-495P10.10, ZBTB32, TF, CCDC28B, RP11-160C18.2, SLC5A8, GTF2IP7, ENPP7P8, ZC3H12B, CSPG4P10,
BEND3P3, HOXB3, LMLN, SLC5A1, HCG27, GUCY1A2, RAB40A, ZMYND10, EPN2, RPL23AP34, RP11-106M3.2, ANKRD20A5P, RP11-588H23.5, CTC-459F4.6, ALX3, SH3BP5, STX17, CSPG4P11, RCL1, STRIP1, BPHL, SPAAR, LRRC37A16P, CHRNB2, RP11-50E11.2,
NAA60, HNRNPA1P14, AP000347.4, AC092835.2, PTPRB, SLC38A3, DGKG, PKD1L3, KIAA1614, CD101, RFX4, SEPTIN14P19, RP11-134G8.6, MYO1H, CROCC2, SLC12A5, RP11-15H20.8, ACKR5, MLYCD, PRPH, PCBP2P1, RP11-113D6.10, RP11-119D9.4, FAM86HP, CLUHP3,
MRPS6P2, CCNG2P1, ACTG1P3, AGAP10P, CIBAR1, RP11-77K12.5, ABO, PDPK2P, INSL6, RP11-69H7.2, VSTM2A, PFN1P2, HTR2A, EDN3, RP11-55J15.2, PDZK1P1, RP11-574K11.31, SSUH2, DIS3L2, ENPP7P14, PPIEL, MBL1P, MOSMO, CYP2C9, BEAN1,
CA7, RGS6, NUTM2A, MRAP, CFTR, NUTM2D, RP11-1280N14.3, RP3-454G6.2, SLC9C2, TRIOBP, RP13-726E6.2, R3HDML, C20orf204, ZHX3, NRG2, SULT1C5P, ANKRD20A17P, CCDC150P1, PARGP1, NFATC3, RHOBTB2, ULK4P2, LHX4, SNX18P3, ABCB1,
BP-2171C21.2, CALCB, PIWIL4, RP11-1305N21.3, DNAJB13, RAB6C-AS1, CLEC19A, KCNJ10, UTS2B, ZPR1P1, AC012501.3, SLC25A18, NKD1, TUBA3D, ZNRF1, THTPA, GLUD1P3, KCNIP4, BLID, RAB28P5, BDNF, ADRB3, RP11-686G8.1, ZC3H6, UBE2L2,
PARG, ZSWIM8, GNRHR, AC009120.3, MYOT, ZNF512, TAC4, TREH, TMC3, PLGLB2, ADAM20, RTL1, RPL23AP64, NBPF15, NR2E3, TCF7L2, LGR5, CICP14, FMN2, NOTCH2NLA, ZBTB45P1, STAB2, RP3-449O17.1, KDM4E, GDF7
